# endothelial cell development

Organism: Xenopus tropicalis
Source: Gene Ontology annotations
Aspect: biological process
Evidence codes: ISS sequence or structural similarity

The progression of an endothelial cell over time, from its formation to the mature structure.

Genes annotated directly (1):
- ubiad1 (UbiA prenyltransferase domain containing 1): acts upstream of or within, ISS

Further genes annotated to more specific terms (5):
tjp3, tjp2, ppp1r16b, tjp1, f11r

Identifier: GO:0001885
Parent terms: is a epithelial cell development; part of endothelial cell differentiation
Child terms with annotated genes: establishment of endothelial barrier (5)
